Organism: Homo sapiens
Source: miEAA, miRTarBase mature

microRNAs (2):
hsa-miR-142-3p, hsa-miR-26b-5p

microRNA set: C11orf16
